Organism: Schizosaccharomyces pombe
Source: PomBase single-locus phenotype annotations

Genes whose perturbation gives this phenotype (2):
- alp4 (gamma tubulin complex GCP2 subunit Alp4): NLS-alp4-C(566-784) (fusion_or_chimera, Overexpression, microscopy) PMID:16611237
- pcp1 (gamma tubulin complex linker, pericentrin/kendrin Pcp1): pcp1-15 (amino_acid_mutation, Not assayed or wild type, cell growth assay) PMID:19942852

Phenotype: decreased gamma-tubulin complex localization to mitotic spindle pole body
A cell phenotype observed in the vegetative growth phase of the life cycle in which the localization of the gamma-tubulin complex to the spindle pole body is decreased.
Identifier: FYPO:0005029
Synonyms: decreased gamma-tubulin complex localisation to mitotic spindle pole body; decreased gamma-tubulin complex localization to mitotic SPB; decreased gamma-tubulin complex localization to mitotic spindle pole body during vegetative growth; reduced gamma-tubulin complex localization to mitotic spindle pole body
Parent terms: is a abnormal gamma-tubulin complex localization to mitotic spindle pole body
